Decubitus ulcer
Homo sapiens, Enrichr library PheWeb 2019

Set type: genes mapped to variants associated with a trait
Resource: http://pheweb.sph.umich.edu/

Genes (20):
- CDH13 (cadherin 13)
- SSPN (sarcospan)
- RXRG (retinoid X receptor gamma)
- HRAS (HRas proto-oncogene, GTPase)
- ENPEP (glutamyl aminopeptidase)
- KLRC1 (killer cell lectin like receptor C1)
- KIF1A (kinesin family member 1A)
- PRAG1 (PEAK1 related, kinase-activating pseudokinase 1)
- CTNNA3 (catenin alpha 3)
- PTDSS2 (phosphatidylserine synthase 2)
- CEP135 (centrosomal protein 135)
- SV2B (synaptic vesicle glycoprotein 2B)
- CAPZA3 (capping actin protein of muscle Z-line subunit alpha 3)
- MSR1 (macrophage scavenger receptor 1)
- MAVS (mitochondrial antiviral signaling protein)
- OLFM1 (olfactomedin 1)
- CNTNAP4 (contactin associated protein family member 4)
- GBP5 (guanylate binding protein 5)
- NFIB (nuclear factor I B)
- PANK2 (pantothenate kinase 2)
